positive regulation of RNA export from nucleus
Drosophila melanogaster, Gene Ontology annotations

Any process that activates or increases the frequency, rate or extent of directed movement of RNA from the nucleus into the cytoplasm.

Identifier: GO:0046833
Synonyms: positive regulation of RNA export from cell nucleus; positive regulation of RNA export out of nucleus; positive regulation of RNA transport from nucleus to cytoplasm; positive regulation of RNA-nucleus export; up regulation of RNA export from nucleus; up-regulation of RNA export from nucleus
Parent terms: is a positive regulation of nucleobase-containing compound transport; is a positive regulation of nucleocytoplasmic transport; is a regulation of RNA export from nucleus
Regulates: positively regulates RNA export from nucleus
Aspect: biological process
Evidence codes: IMP mutant phenotype

Genes annotated directly (2):
- swm (second mitotic wave missing): involved in, IMP PMID:21203496
- U2af50 (U2 small nuclear riboprotein auxiliary factor 50): involved in, IMP PMID:21725067
